actin filament polymerization (GO:0030041)
Mus musculus, miEAA, GO Annotations indirect mature

microRNAs (74):
- mmu-miR-466o-5p
- mmu-miR-3059-5p
- mmu-miR-466b-5p
- mmu-miR-466a-5p
- mmu-miR-23a-3p
- mmu-miR-124-3p
- mmu-miR-297c-5p
- mmu-miR-466b-3p
- mmu-miR-544-5p
- mmu-miR-150-5p
- mmu-miR-362-3p
- mmu-miR-669f-3p
- mmu-miR-15a-5p
- mmu-miR-302a-3p
- mmu-miR-466p-5p
- mmu-miR-466e-3p
- mmu-miR-1971
- mmu-miR-466f-3p
- mmu-miR-7b-5p
- mmu-miR-3087-3p
- mmu-miR-466l-5p
- mmu-miR-297b-3p
- mmu-miR-466p-3p
- mmu-miR-344e-3p
- mmu-miR-1198-5p
- mmu-miR-105
- mmu-miR-467g
- mmu-miR-297b-5p
- mmu-miR-3470b
- mmu-miR-466a-3p
- mmu-miR-5101
- mmu-miR-1896
- mmu-miR-295-3p
- mmu-miR-129-2-3p
- mmu-miR-466c-5p
- mmu-miR-3064-5p
- mmu-miR-30e-5p
- mmu-miR-17-5p
- mmu-miR-1981-5p
- mmu-miR-24-3p
- mmu-miR-669b-5p
- mmu-miR-136-5p
- mmu-miR-181a-5p
- mmu-miR-3085-3p
- mmu-miR-802-5p
- mmu-miR-1187
- mmu-miR-511-3p
- mmu-miR-467f
- mmu-miR-9-5p
- mmu-miR-466d-3p
- mmu-miR-466c-3p
- mmu-miR-302b-3p
- mmu-miR-466i-3p
- mmu-miR-324-3p
- mmu-miR-466e-5p
- mmu-miR-5127
- mmu-miR-466d-5p
- mmu-miR-297a-5p
- mmu-miR-703
- mmu-miR-425-5p
- mmu-miR-466m-3p
- mmu-miR-294-3p
- mmu-miR-329-3p
- mmu-miR-19b-3p
- mmu-miR-410-3p
- mmu-miR-675-3p
- mmu-miR-692
- mmu-miR-291a-3p
- mmu-miR-466o-3p
- mmu-miR-302d-3p
- mmu-miR-466i-5p
- mmu-miR-466k
- mmu-miR-344d-3p
- mmu-miR-129-1-3p
